GO term: regulation of endodermal cell fate specification
Species: Rattus norvegicus
Database: Gene Ontology annotations
Description: Any process that mediates the specification of a cell into an endoderm cell.
Identifier: GO:0042663
Synonyms: regulation of endoderm cell fate specification
Parent terms: is a regulation of cell fate specification; is a regulation of endodermal cell differentiation
Regulates: regulates endodermal cell fate specification
Child terms with annotated genes: negative regulation of endodermal cell fate specification (1)
Aspect: biological process
Evidence codes: ISO sequence orthology

Genes annotated directly (1):
- Dkk1 (dickkopf WNT signaling pathway inhibitor 1): involved in, ISO

Further genes annotated to more specific terms (1):
- Mesp1 (mesoderm posterior bHLH transcription factor 1)
